Organism: Homo sapiens
Source: Harmonizome dataset GeneRIF Biological Term Annotations
Set type: biological term
Association: gene-biological term associations from literature-supported statements describing functions of genes
Measurement: association by literature curation

Genes (26):
- ANKRD2 (ankyrin repeat domain 2)
- FLCN (folliculin)
- MAGEA3 (MAGE family member A3)
- PROM2 (prominin 2)
- MAL2 (mal, T cell differentiation protein 2)
- PAX2 (paired box 2)
- KITLG (KIT ligand)
- MAGEA4 (MAGE family member A4)
- CDH16 (cadherin 16)
- CAV1 (caveolin 1)
- CD82 (CD82 molecule)
- RNF115 (ring finger protein 115)
- AMY1A (amylase alpha 1A)
- S100A1 (S100 calcium binding protein A1)
- PPRC1 (PPARG related coactivator 1)
- CTAG1B (cancer/testis antigen 1B)
- AP1M2 (adaptor related protein complex 1 subunit mu 2)
- PRSS8 (serine protease 8)
- CLDN7 (claudin 7)
- EGLN2 (egl-9 family hypoxia inducible factor 2)
- EPCAM (epithelial cell adhesion molecule)
- CBX5 (chromobox 5)
- CLDN8 (claudin 8)
- ESRP1 (epithelial splicing regulatory protein 1)
- CNR1 (cannabinoid receptor 1)
- DLG2 (discs large MAGUK scaffold protein 2)

Gene set: oncocytoma
